Organism: Rattus norvegicus
Source: Rat Genome Database Vertebrate Trait annotations
Evidence codes: IDA direct assay

Genes annotated directly (1):
- Nr4a1 (nuclear receptor subfamily 4, group A, member 1): IDA PMID:24722447

Trait: macrophage migration trait
Any measurable or observable characteristic related to the directed and orderly movement of macrophages from point to point.
Identifier: VT:0003799
Parent terms: is a macrophage physiology trait; is a leukocyte migration trait
